Gene list: HS834T
Species: Homo sapiens
Database: Harmonizome dataset CCLE Cell Line Gene Expression Profiles
Description: disease: melanoma (skin primary) (Cell Line Ontology, CLO_0004145)
Set type: cell line
Association: gene-cell line associations by differential expression of gene across cell lines
Measurement: gene expression by microarray

High expression (363):
SYNPO2L TP53I11 HSPB6 CRHBP HHIP INKA2 DCTN1 CD248 SCUBE3 STX12 ITGA7 KRTAP1-5 FZD4 MYCT1 KCNK2 ATOSB WDR1 SLC12A4 KCTD20 LRRC32 CLIC4 FLNC PLXNA3 FBLN2 RGS7BP
ROR1 PKD2 MARCHF4 EBF2 DNAJB4 VCL WNT2 FHIP2A TMEM200A ERCC6 DDR2 C11orf87 MXRA7 EGFLAM ATP13A3 RGS4 BST1 LIMS2 SBSPON SLIT3 MEDAG PPP1R14A NKAPL SAMD3 VASN
ZBTB47 SERPINB2 CMKLR2 ATP2B4 TNS1 CDH11 CALHM5 OSR1 MFAP5 KRTAP2-2 KCTD10 NIPAL3 FNDC4 DOK5 RHOJ SGMS2 MFGE8 CTIF IRAG1 TLR4 TANGO6 MYH2 TRPC4 LOC100507165 FGD4
ENG BMP1 LOX SLC1A1 TCTA MYOZ2 HSPB7 PSG2 COX7A1 DDAH1 PEAK1 TBX18 PLAT CYBRD1 CERCAM FGF1 HEG1 CCDC92 OPCML COL6A2 LASP1 COBLL1 EMCN NRXN3 SEMA7A
EHD2 CACNB4 LRP1 ITGBL1 CD59 KRT34 STC2 IGIP MOXD1 MGARP ADAM10 TMEM127 RABAC1 ADGRL4 ARF4 RNF41 LRRC17 TPM2 ACOT12 MARVELD1 CLEC3B PLXND1 NID2 SEC31A LOC100506725
ANO10 CACNA2D1 PLAC9 TMEM130 LINC00161 DIAPH3 EXT1 HECW2 NAV3 FHL1 SYNPO2 KCNS2 SETD7 LACC1 CRYAB FAM43A ADGRD1 PIP5K1C MS4A12 UACA PTX3 USP53 ARSB EPHA5 LOC728392
COPZ2 PDGFRA MEG3 SPATA18 PARVA SASH1 TIMP1 GALNT1 CAVIN2 PGBD3 PRKG1 MYL9 C1orf198 NFASC ZCWPW2 KATNAL1 EHD1 NGF QSOX1 KDELR3 FOXC2 LUZP2 LAMC1 RECK PRRT1
NPR2 PALM GARIN1B KCTD16 ADAMTS1 CD36 SEPTIN11 RNF180 NTN4 ARHGAP1 CD81 LOC100505841 MAMDC2 DHX29 GSG1 GLRX RAPH1 ADH1B COL5A1 SNX33 SNX25 SYNE1 DMPK CAVIN1 PRUNE2
TRIOBP LPCAT4 SEMA3C DCN AJAP1 SLC9D1 NCDN LTBP2 RTL8C LINC01465 ABCA9 MPZL1 RUSC2 NAGK TINAGL1 CKAP4 NEK7 SORBS3 RHOA RABGEF1 ISLR ADAM33 MAP2K3 INMT RAB11FIP5
CCN3 DOK1 KCNK6 LMOD1 RHBDF1 COPG1 LOC100506929 PREPL NAALADL1 GPR176 HERC4 EFEMP2 PGRMC2 TAGLN IPO5 PPME1 PLPP7 TSLIG3A TEK CDC42EP3 SPRYD3 PPP1R3C EDNRA OSTC KCNT2
SGCG IFFO1 TWIST2 MAP1LC3B SPTAN1 LRRC2 FN1 CHPF2 ZYX PICALM SH3BGRL3 HAPLN3 PLPP3 CALD1 SERF2 EVI5 TPRG1L ANKRD30B FBN1 NIPAL2 PRRX1 FANK1 PRAF2 STAT1 GREM1
ST6GALNAC6 NPAS1 TNFRSF10D NDEL1 CSRP1 FBLN5 OXTR PSG5 DMD ADD1 SEC23A KRT9 RPTN TRAK1 CDC42EP2 PODN SH3RF1 SERPINA9 CDH13 CLMP ACLY INPP5A DHDDS CEMIP MAP1A
MINDY2 ADGRF5 ERLEC1 COL6A1 ENDOD1 CORO1C SLC8A1 KRTAP4-12 ELN ZDHHC8 PPP2R5B IGFBP4 HSPG2 PNMA2 MXRA8 CARMN RIPK1 AZGP1P1 HSPB2 PEAR1 PAPSS2 FMOD FABP3 MSRB3 CCDC81
YIPF5 TRH ZMAT3 TMEM50A NDST2 ATP6V0E1 ANGPTL1 MYO1B SCRG1 SLC39A13 PLA2G15 CRLF1 CFHR2 RIMS1 ADAMTS2 HTR7P1 RGS7 DAW1 KDELR2 NTF3 PLEKHO2 MRGPRF FKBP14 FOXS1 MAPK3
MAP4 PTGIS COMP OPTN PHLDB1 PDE1C TMEM47 MAP3K7CL CENPT PLCD1 TCF21 EFHD1 ATP10D

Low expression (380):
LOC285692, SMCR5, LHX5, HCG4B, MUC4, GUSB, IMMP1L, CEP95, SECISBP2, LINC00525, PPM1E, ANP32A, SPEN-AS1, METTL5, COA6, RNPS1, ABCB7, AFG2B, PIGC, CPNE9, FAM185A, NOP53, SNHG20, PPARGC1A, ATP23,
SART3, MRPS30, PLEKHS1, TTC32, CRYBA4, KRT24, H3C11, TRA2B, MRPS18B, SMCO1, TNFSF11, AKAP1, TARDBP, MEX3A, BRIX1, PET117, NME8, FKBP6, NSMCE4A, LOC100505835, GKAP1, CCDC160, MRTFB, HNRNPA1, MED30,
ZMYND15, KHDRBS1, VRTN, MATN4, RPL30, DUS4L, KIAA0087, ARHGEF26-AS1, TTC22, CDCA7, ACTL6A, RPL5, RPS16, TPD52L3, DNTTIP1, LDHAL6B, FANCL, TMEM177, RNF138, TMEM79, RBP3, ZFP62, MACROD1, FOXRED1, FBL,
PPP1R35, ZNF267, PARD6A, LOC100506675, ALG10B, ZNF749, DEPDC4, ANP32B, DGCR8, HPRT1, UNC80, AGPAT5, TADA1, C17orf58, UTP18, MTFP1, ECSIT, TMEM14B, CORO7, UBA2, HCG27, STRBP, DUSP12, GPATCH1, LOC692247,
LEAP2, CYRIB, PRIM1, CDK4, ABHD3, MIX23, PAFAH1B3, HAMP, FAM241B, DDX11, CMSS1, SH2B2, TPPP, EHMT1, FXYD7, RSBN1L, TFCP2L1, ZNF540, NAA16, TIMCC, LSM5, OARD1, THAP11, ARID2, EYS,
TFAM, PRKAG3, POU2F1, C15orf32, PER2, DCAF16, EXOSC5, OLA1, THOC1, EBAG9, RFC4, HIRIP3, TOP1, DHRS13, LIFR-AS1, IL17A, TTC28-AS1, E2F8, SNRPA, RNF114, RFX1, MRPL48, ATP1A2, ZNF92, DNER,
MRM2, EXOSC8, MCM6, SLC35F2, PAICS, TAF4, RPA3, CMA1, MYO18B, UBXN2A, CALML4, FMN1, MAPK8IP2, TAF1A, DAZAP1, MRPS31, ITGB3BP, TBC1D21, PCIF1, TTI1, DDX46, KCNJ2-AS1, NCCRP1, ZNF3, RPS6KA1,
ZNF7, RBM27, YEATS4, BCL2L11, ZNF205, ACTR5, RSRC1, CCDC59, PRPF38A, LBR, DEPDC1B, ZNF519, MRPL9, RAE1, TMEM223, CABP7, NOP58, PXMP2, MAGEA8, MRPS15, APLN, LOC100270804, GPATCH11, MAD2L2, POLD1,
CLASRP, FZD5, POLD2, TMTC4, ANKHD1, NUP107, MMP20, LOC100506473, GSTA3, NUP160, THAP9, SP3, PHF14, FLVCR1, EZH2, ZBTB42, LOC401134, IL10RA, ZNF107, CLPX, NR2C2AP, THAP5, PRPF19, SUCLG1, HIC2,
TRIM24, CIAO2A, GABRA4, ANKRD13B, ADGRG3, POLR2H, DGKD, NKAPP1, TGS1, MTIF2, CBX3, TARS2, PRSS27, PARP1, PDCD2L, PPIH, LOC100505784, PAXBP1, FGG, ZBTB39, POLG2, TPRKB, TGIF2, ERH, MIS18A,
ENSA, MCM3AP-AS1, TOPBP1, ZBTB35, LMO1, ZNF670, METTL17, MAPKAPK5-AS1, HMGB3P1, COX5A, C19orf81, DPH2, LRRC18, MCM8, CLDND2, RBM12B, CIMIP2C, MPLKIP, UBXN1, CSTF2, POLR1H, SLC25A5, CDT1, TCERG1, CEP152,
NUP37, PPT1, KNOP1, TMEM132A, PTGES3, RCOR2, POLD3, PAXIP1, DCAF4L2, SNRNP200, ZNF639, DSG1, HAPLN2, DKFZP586I1420, ACVR2B, SLCO4A1, PAXX, OIP5, NDUFB9, NUP54, GLTPD2, XRCC2, RFPL1S, CCDC138, RECQL4,
FANCD2, SNAPC5, TM4SF20, MIR4453HG, GTF3C2, LUC7L3, MRPL3, SRSF2, CTCF, CHD4, SMPD3, PSMD4, H3C7, PMPCB, RAB3C, MSI2, BRWD3, ZSCAN25, TCAP, NACA2, MUTYH, SAPCD2, USP42, UNK, CREB3L4,
ZNRF2, TCOF1, USP1, NFAM1, PRMT3, CENPW, RPS21, ARF2P, TMEM161B, NASP, TSEN2, ITPKA, MGAT5B, SVOPL, BRCA1, METTL18, RFC5, RBMX, PMEL, NOL11, MYO3B, HAUS5, GTPBP10, MMP13, FUT1,
ZNF232, CARHSP1, TYROBP, LINC00310, LINC02210, YY1, TRIM14, LILRA2, PLVAP, SFSWAP, CPSF6, SET, BLM, PDK3, DCLRE1A, CNTRL, HMGB2, MCM7, NT5M, PRPS2, ISOC1, ZNF496, MBTD1, DHODH, SON,
SSRP1, SCTR, TRPV5, MRPL11, MND1
